Organism: Homo sapiens
Source: miEAA, miRTarBase mature

microRNAs (1):
- hsa-miR-335-5p

microRNA set: CRYGN
